microRNA set: DKK3
Species: Homo sapiens
Database: miEAA, miRTarBase mature

microRNAs (38):
- hsa-miR-590-3p
- hsa-miR-2276-5p
- hsa-miR-92b-3p
- hsa-miR-519e-5p
- hsa-miR-2355-5p
- hsa-miR-582-3p
- hsa-miR-877-3p
- hsa-miR-6734-3p
- hsa-miR-6877-3p
- hsa-miR-3679-3p
- hsa-miR-4749-3p
- hsa-miR-761
- hsa-miR-520f-5p
- hsa-miR-6887-3p
- hsa-miR-4799-5p
- hsa-miR-214-3p
- hsa-miR-6892-3p
- hsa-miR-6781-3p
- hsa-miR-548t-3p
- hsa-miR-3120-3p
- hsa-miR-5088-3p
- hsa-miR-4775
- hsa-miR-515-5p
- hsa-miR-125b-5p
- hsa-miR-642a-5p
- hsa-miR-4685-3p
- hsa-miR-6819-3p
- hsa-miR-183-5p
- hsa-miR-548aa
- hsa-miR-6793-3p
- hsa-miR-4684-5p
- hsa-miR-548ap-3p
- hsa-miR-4287
- hsa-miR-6515-3p
- hsa-miR-4690-5p
- hsa-miR-2682-3p
- hsa-miR-942-5p
- hsa-miR-3619-5p
